synapse assembly
Homo sapiens, SynGO

GO term: GO:0007416

Annotated genes (8):
- ADD2 (adducin 2): PMID 21435558 (intacttissue, confocal, wb, knockout, overexpression)
- ADGRL3 (adhesion G protein-coupled receptor L3): PMID 30792275 (intacttissue, cultneuron, nonneuron, confocal, patchclamp, generic, knockout, overexpression, antibody)
- CADM1 (cell adhesion molecule 1): PMID 21145003 (intacttissue, em, confocal, generic, knockout)
- CDH9 (cadherin 9): PMID 21867881 (intacttissue, cultneuron, em, confocal, rnai, overexpression)
- ERBB4 (erb-b2 receptor tyrosine kinase 4): PMID 20393464 (intacttissue, confocal, field, knockout)
- NRG3 (neuregulin 3): PMID 30049711 (intacttissue, cultneuron, confocal, knockout, antibody)
- NRXN1 (neurexin 1): PMID 31995730 (intacttissue, cultneuron, nonneuron, wffluo, patchclamp, ip, knockout, rnai, overexpression)
- SYDE1;SYDE2: PMID 20176924 (intacttissue, em, hires, confocal, patchclamp, knockout, antibody)
